# protein localization to plasma membrane (GO:0072659)

Organism: Mus musculus
Source: miEAA, GO Annotations indirect mature

microRNAs (203):
mmu-miR-3057-5p mmu-miR-541-5p mmu-miR-362-3p mmu-miR-3474 mmu-miR-466d-3p mmu-miR-211-5p mmu-miR-92a-2-5p mmu-miR-1187 mmu-miR-3960 mmu-miR-212-3p mmu-miR-466g mmu-miR-297b-3p mmu-miR-674-5p mmu-miR-466e-3p mmu-miR-3082-5p mmu-miR-10a-5p mmu-miR-15a-5p mmu-miR-340-5p mmu-miR-342-3p mmu-miR-692 mmu-miR-3110-3p mmu-miR-466l-5p mmu-miR-297c-5p mmu-miR-323-5p mmu-miR-181a-5p
mmu-miR-3473a mmu-miR-664-3p mmu-miR-335-3p mmu-miR-23b-3p mmu-miR-124-3p mmu-miR-654-3p mmu-miR-883a-5p mmu-miR-3064-5p mmu-miR-486b-3p mmu-miR-547-3p mmu-miR-466n-3p mmu-miR-129-1-3p mmu-miR-3475-3p mmu-miR-5098 mmu-miR-693-5p mmu-miR-34c-5p mmu-miR-124-5p mmu-miR-221-3p mmu-miR-383-5p mmu-miR-5127 mmu-miR-3473c mmu-miR-155-5p mmu-miR-1960 mmu-miR-449a-5p mmu-miR-665-3p
mmu-miR-222-3p mmu-miR-1912-3p mmu-miR-190a-5p mmu-miR-129-2-3p mmu-miR-27a-5p mmu-miR-1896 mmu-miR-24-3p mmu-miR-326-5p mmu-miR-466i-3p mmu-miR-223-3p mmu-miR-139-5p mmu-miR-298-5p mmu-miR-296-3p mmu-miR-411-5p mmu-miR-693-3p mmu-miR-129-5p mmu-miR-3102-5p mmu-miR-3095-5p mmu-miR-5101 mmu-miR-19b-3p mmu-miR-29c-3p mmu-miR-204-5p mmu-miR-5627-3p mmu-miR-669m-3p mmu-miR-144-3p
mmu-miR-152-3p mmu-miR-346-3p mmu-miR-183-5p mmu-miR-425-5p mmu-miR-495-3p mmu-miR-23a-3p mmu-miR-466l-3p mmu-miR-376c-3p mmu-miR-466a-3p mmu-miR-34a-5p mmu-miR-493-3p mmu-miR-449c-5p mmu-miR-1903 mmu-miR-1955-3p mmu-miR-3065-5p mmu-miR-201-5p mmu-miR-5125 mmu-miR-148b-3p mmu-miR-3572-3p mmu-miR-17-5p mmu-miR-1195 mmu-miR-148a-3p mmu-miR-6953-5p mmu-miR-3473d mmu-miR-466k
mmu-miR-466h-3p mmu-miR-1199-5p mmu-miR-3061-3p mmu-miR-324-3p mmu-miR-320-3p mmu-miR-326-3p mmu-miR-677-5p mmu-miR-139-3p mmu-miR-804 mmu-miR-207 mmu-miR-3471 mmu-miR-5107-5p mmu-miR-330-5p mmu-miR-1198-5p mmu-miR-574-5p mmu-miR-3076-5p mmu-miR-9-5p mmu-miR-19a-3p mmu-miR-882 mmu-miR-669b-5p mmu-miR-343 mmu-miR-582-5p mmu-miR-760-3p mmu-miR-7b-5p mmu-miR-1927
mmu-miR-351-5p mmu-miR-1192 mmu-miR-29b-3p mmu-miR-3094-5p mmu-miR-132-3p mmu-miR-539-5p mmu-miR-1251-5p mmu-miR-3103-3p mmu-miR-3085-3p mmu-miR-26a-5p mmu-miR-301b-3p mmu-miR-344d-3p mmu-miR-339-5p mmu-miR-669j mmu-let-7b-5p mmu-miR-375-3p mmu-miR-669c-3p mmu-miR-669e-5p mmu-miR-1928 mmu-miR-363-5p mmu-miR-511-3p mmu-miR-449b mmu-miR-3470a mmu-miR-758-3p mmu-miR-3089-5p
mmu-miR-466a-5p mmu-miR-467g mmu-miR-466q mmu-miR-3087-3p mmu-miR-467f mmu-miR-466i-5p mmu-miR-875-3p mmu-miR-466d-5p mmu-miR-742-3p mmu-miR-145a-5p mmu-miR-466f-3p mmu-miR-10b-5p mmu-miR-741-3p mmu-miR-216b-5p mmu-miR-410-3p mmu-miR-466p-5p mmu-miR-362-5p mmu-miR-511-5p mmu-miR-344e-3p mmu-miR-329-3p mmu-miR-544-5p mmu-miR-669d-5p mmu-miR-494-3p mmu-miR-185-5p mmu-miR-486a-3p
mmu-miR-669f-3p mmu-miR-136-5p mmu-miR-3110-5p mmu-miR-377-3p mmu-miR-30e-5p mmu-miR-5133 mmu-miR-34b-5p mmu-miR-297a-5p mmu-miR-876-5p mmu-miR-6954-5p mmu-miR-1943-5p mmu-miR-6996-5p mmu-miR-29a-3p mmu-miR-669i mmu-miR-150-5p mmu-miR-880-5p mmu-miR-466e-5p mmu-miR-709 mmu-miR-5114 mmu-miR-1897-5p mmu-miR-297b-5p mmu-miR-125b-5p mmu-miR-421-3p mmu-miR-149-5p mmu-miR-759
mmu-miR-126a-5p mmu-miR-706 mmu-miR-5135
